GO term: medium-chain fatty acyl-CoA oxidase activity
Species: Mus musculus
Database: Gene Ontology annotations
Description: Catalysis of the reaction: a medium-chain 2,3-saturated fatty acyl-CoA + O2 = a medium-chain (2E)-enoyl-CoA + H2O2.
Identifier: GO:0120523
Parent terms: is a acyl-CoA oxidase activity
Aspect: molecular function
Evidence codes: IEA electronic annotation

Genes annotated directly (3):
- Acox1 (acyl-Coenzyme A oxidase 1, palmitoyl): enables, IEA
- Acox2 (acyl-Coenzyme A oxidase 2, branched chain): enables, IEA
- Acox3 (acyl-Coenzyme A oxidase 3, pristanoyl): enables, IEA
